# tRNA-type intron splice site recognition and cleavage

Organism: Schizosaccharomyces pombe
Source: Gene Ontology annotations
Aspect: biological process
Evidence codes: IBA biological aspect of ancestor; IEA electronic annotation

RNA processing that begins when the tertiary structure of a tRNA type intron is recognized, and ends when the endonucleolytic cleavage of the RNA at both the 5' and 3' splice sites occurs.

Genes annotated directly (4):
- sen15 (tRNA-splicing endonuclease subunit Sen15): involved in, IEA; IBA
- sen2 (tRNA-splicing endonuclease catalytic subunit Sen2): involved in, IBA
- sen34 (tRNA-splicing endonuclease catalytic subunit Sen34): involved in, IEA; IBA
- sen54 (tRNA-splicing endonuclease subunit Sen54): involved in, IBA

Identifier: GO:0000379
Parent terms: is a RNA processing; part of tRNA splicing, via endonucleolytic cleavage and ligation
